Organism: Drosophila melanogaster
Source: Alliance of Genome Resources disease annotations

Associated genes (1):
- Unc-76 (Uncoordinated 76): implicated, CEA (P{GD11180}unspecified) PMID:33395696; CEA (P{lacW}Unc-76<G0310>) PMID:33395696

Disease: Jacobsen Syndrome
A chromosomal deletion syndrome that is characterized by growth retardation, psychomotor retardation, distinctive facial features, skeletal abnormalities, and isoimmune thrombocytopenia that has material basis in deletion of terminal chromosome 11q.
Identifier: DOID:0111723
Synonyms: 11q23 deletion disorder; 11q deletion disorder; 11q deletion syndrome; 11q terminal deletion disorder; chromosome 11q deletion syndrome; Jacobsen distal 11q deletion syndrome
Parent terms: is a chromosomal deletion syndrome; is a thrombocytopenia
